# convergent extension

Organism: Gallus gallus
Source: Gene Ontology annotations
Aspect: biological process
Evidence codes: IBA biological aspect of ancestor; IEA electronic annotation

The morphogenetic process in which an epithelium narrows along one axis and lengthens in a perpendicular axis.

Genes annotated directly (2):
- NKD1 (naked cuticle homolog 1): involved in, IEA
- NPHP3 (nephrocystin 3): involved in, IBA

Further genes annotated to more specific terms (1):
- RCJMB04_12m8

Identifier: GO:0060026
Parent terms: is a morphogenesis of an epithelium
Child terms with annotated genes: convergent extension involved in gastrulation (2)
